Gene list: PMC7299312-pgen.1008601.s013.xlsx-Down E2 NUP Endo I Endo IV-Unnamed 3
Species: Homo sapiens
Database: Enrichr library Rummagene signatures
Study: PMC7299312
Set type: gene sets mined from supplementary tables of open-access papers
Resource: https://rummagene.com/

Labelled down (9):
DUSP6, IL6, CALB2, FMO2, TGFB2, ITGBL1, F2RL2, PTN, ATP2B1
